NCAPG
Homo sapiens, miEAA, miRTarBase mature

microRNAs (20):
- hsa-miR-1-3p
- hsa-miR-1250-3p
- hsa-miR-153-5p
- hsa-miR-155-5p
- hsa-miR-16-5p
- hsa-miR-181a-5p
- hsa-miR-181b-5p
- hsa-miR-181c-5p
- hsa-miR-181d-5p
- hsa-miR-193b-3p
- hsa-miR-205-5p
- hsa-miR-21-5p
- hsa-miR-34a-5p
- hsa-miR-421
- hsa-miR-4536-5p
- hsa-miR-5696
- hsa-miR-575
- hsa-miR-579-3p
- hsa-miR-664b-3p
- hsa-miR-6868-3p
